TG(20:1(11Z)/16:1(9Z)/20:2n6)
Homo sapiens, Harmonizome dataset HMDB Metabolites of Enzymes

Link: http://www.hmdb.ca/metabolites/HMDB50458
Set type: metabolite
Association: protein-metabolite associations by manual literature curation
Measurement: association by literature curation

Genes (34):
- LIPG (lipase G, endothelial type)
- APOA1 (apolipoprotein A1)
- PNLIPRP1 (pancreatic lipase related protein 1)
- APOC3 (apolipoprotein C3)
- APOA5 (apolipoprotein A5)
- CD36 (CD36 molecule (CD36 blood group))
- MTTP (microsomal triglyceride transfer protein)
- MOGAT2 (monoacylglycerol O-acyltransferase 2)
- LIPE (lipase E, hormone sensitive type)
- DGAT2 (diacylglycerol O-acyltransferase 2)
- LIPC (lipase C, hepatic type)
- CEL (carboxyl ester lipase)
- APOA4 (apolipoprotein A4)
- LIPA (lipase A, lysosomal acid type)
- SLC27A1 (solute carrier family 27 member 1)
- PLB1 (phospholipase B1)
- LIPF (lipase F, gastric type)
- CPT2 (carnitine palmitoyltransferase 2)
- APOE (apolipoprotein E)
- LPL (lipoprotein lipase)
- MOGAT3 (monoacylglycerol O-acyltransferase 3)
- MGLL (monoglyceride lipase)
- P4HB (prolyl 4-hydroxylase subunit beta)
- CPT1B (carnitine palmitoyltransferase 1B)
- CETP (cholesteryl ester transfer protein)
- PNPLA4 (patatin like domain 4, phospholipase and triacylglycerol lipase)
- CES1 (carboxylesterase 1)
- CPT1A (carnitine palmitoyltransferase 1A)
- PNLIPRP2 (pancreatic lipase related protein 2 (gene/pseudogene))
- MOGAT1 (monoacylglycerol O-acyltransferase 1)
- PNLIP (pancreatic lipase)
- APOB (apolipoprotein B)
- PNPLA3 (patatin like domain 3, 1-acylglycerol-3-phosphate O-acyltransferase)
- DGAT1 (diacylglycerol O-acyltransferase 1)
